# Mob4

Organism: Mus musculus
Source: miEAA, miRTarBase mature

microRNAs (13):
mmu-miR-3087-3p mmu-miR-3470a mmu-miR-3064-5p mmu-miR-129-1-3p mmu-miR-3110-5p mmu-miR-105 mmu-miR-150-5p mmu-miR-129-5p mmu-miR-3085-3p mmu-miR-5125 mmu-miR-5127 mmu-miR-129-2-3p mmu-miR-1896
